Transcription factor: SRY (sex determining region Y)
Species: Homo sapiens
Database: ChEA3 tissue library, other lower GI
Content: genes co-expressed with the factor in samples of this tissue

Co-expressed genes (300):
RP11-576C2.1, USP9Y, CDY4P, TBL1Y, RP11-138C24.2, NDUFB4P2, UTY, DPPA2P1, TXLNGY, LDHAL6DP, OR52Y1P, SPTA1, NLGN4Y, RP11-119H12.4, RP11-343B22.2, AGKP1, PSMA6P1, FAT3, BMP3, PTPRZ1, AP000857.2, DDX3Y, AC002127.2, FBN2, AHSP,
SLC5A7, ZNF804B, CPA6, ELAVL4, KIAA0408, SNX2P2, NWD2, TEX47, NEXMIF, RP11-424I3.1, PAICSP4, DUTP3, SCN7A, FOXP2, RPL18AP14, MTND4LP9, HNRNPCP6, USP9YP28, DNAJA1P4, CTB-56J15.1, OR11Q1P, SH3GL3, PPP1R3A, OR5P2, RP11-777B9.1,
TXNP5, FAM8A4P, MYO3A, RP6-60B16.1, CNTNAP2, RP4-777G9.1, ARPP21, SLITRK6, MTND1P6, SOX21, SOX2, OR5P4P, COL21A1, KCNT2, LHX8, SGO1P1, SEMA3D, AC005307.3, MEOX2, HS3ST5, CYP3A7, OR5P3, ARSDP1, CTC-830E23.1, RP1-62D2.4,
DRD1, OR5E1P, TMPRSS11A, VN1R76P, WDR74, PAX9, GRIK3, IL1RAPL1, ZNF354B, RP11-256K9.1, GFRA1, GRHL3, GPR139, OFD1P4Y, RBM17P3, MTRNR2L11, PDE5A, LRRTM3, PKIA, OR52M2P, RANP2, CTD-2377D24.2, YWHAQP9, RP11-84C10.1, NRK,
RP11-169K19.1, ANK2, FAT4, MTCYBP2, TENM1, RP11-160H12.3, OR51R1P, NFU1P2, ANKRD20A10P, MESTP4, KCNH8, IL1RAPL2, HADHAP1, CAPNS2, HBBP1, RPS3AP42, NOL4, RP11-87N24.1, RBMS3, GABRB2, RP11-292B8.2, TEX15, GAB1, STOX2, OR52K2,
HMGCLL1, RP11-777B9.5, RBM17P2, IBSP, CDK6, CTD-2146O16.1, RP11-460B17.1, AC098592.7, RP11-119H12.3, HINT2P1, VSTM2A, RP11-107E21.1, DSCAM, GPR143YP, OR52E7P, LUZP2, ITIH2, CAMK4, RPL21P50, GPR87, OR52P2P, SDAD1P4, SORCS3, MTRNR2L6, ALB,
CAPNS1P1, RARB, RPL17P19, OR9A2, RP11-111A24.2, RP11-111A24.1, GYPA, STMN2, RP11-556O9.3, TMEFF2, ZFY, RP11-479F13.1, HSFY3P, SLC35F1, TBX5, SERPINE4P, PLAG1, GOT2P1, TATDN2P3, TAGLN3, RPL21P109, SLITRK1, SEMA3C, CTB-88F18.2, RP11-232D9.4,
PLP1, ZNF804A, TP63, ALK, RP11-466H18.1, OGN, ZEB2, HNRNPA1P72, PGAM1P9, OR52K1, MTND6P32, RP1-106C24.1, KIF5C, BMP5, PDE1C, TMSB4Y, EIF4A1P12, ZNF385D, HAVCR1, RP11-93O17.1, CA10, SYT4, CCND2, NELL1, CTNNA3,
PSMA6P4, RP11-211A18.1, AC104389.1, ANGPTL3, KCNQ5, SPOCK3, RP3-422G23.4, KITLG, RP11-415D17.1, NDUFB11P1, ANOS1, RPL39P26, TMEM178B, SLITRK3, IGF2BP3, GABRA1, CNTN6, NXPE1, OR52K3P, CNTNAP4, HAUS1P3, NRXN1, MYT1, PEG3, ST13P16,
RP11-44F21.4, H1-6, ADGRL3, DCX, RP11-354B3.1, ROBO2, HDAC1P1, RAB3C, RP11-673D15.8, RP11-172C16.5, RHAG, NEUROD6, GYPB, FAT1, RPS4Y1, SOX11, CFL1P7, SYTL2, AC069513.1, NEUROD4, SEPTIN14P12, SNRPEP10, TSPAN6, FSTL5, ASCL1,
KRTAP4-9, NAP1L1P2, KDM5D, RP11-5N19.3, RP11-311B14.1, CDH19, KLHL23, LIFR, OR51F5P, N4BP2, RP11-677N16.1, PTPRD, HEMGN, CTD-2530H12.5, MAGEE2, CDY11P, LRRN3, SLCO1B1, ADGRL2, MDGA2, SULT1E1, ACTR6P1, CHRM3, RP11-656G20.1, GAP43,
HHIP, SHH, CTD-2265D6.2, RP11-21G15.1, RP11-6J24.3, SERPINA7, KLHL4, IGF2BP1, DMRTA2, SLC66A2P1, RPS15AP3, GPC3, RPL31P20, CADM2, OR5P1P, RPL23AP33, VIP, PHOX2B, HNRNPA1P29, FBN1, LIN28AP1, TMOD2, OVCH2, TBX18, GALNT5
